retinoid binding
Sus scrofa, Gene Ontology annotations

Binding to a retinoid, a class of isoprenoids that contain or are derived from four prenyl groups linked head-to-tail. Retinoids include retinol and retinal and structurally similar natural derivatives or synthetic compounds, but need not have vitamin A activity.

Identifier: GO:0005501
Parent terms: is a isoprenoid binding
Child terms with annotated genes: retinoic acid binding (9); retinal binding (5); retinol binding (5)
Aspect: molecular function
Evidence codes: IEA electronic annotation; ISS sequence or structural similarity

Genes annotated directly (2):
- PTGDS (prostaglandin D2 synthase): enables, ISS
- RBP4 (retinol binding protein 4): enables, IEA

Further genes annotated to more specific terms (15):
- ABCA4 (ATP binding cassette subfamily A member 4)
- ADH4 (alcohol dehydrogenase 4 (class II), pi polypeptide)
- CRABP2 (cellular retinoic acid binding protein 2)
- CYP26A1 (cytochrome P450 family 26 subfamily A member 1)
- CYP26B1 (cytochrome P450 family 26 subfamily B member 1)
- CYP26C1 (cytochrome P450 family 26 subfamily C member 1)
- CYP2W1 (cytochrome P450 family 2 subfamily W member 1)
- NR2F2 (nuclear receptor subfamily 2 group F member 2)
- OPN5 (opsin 5)
- RARA (retinoic acid receptor alpha)
- RBP1 (retinol binding protein 1)
- RBP3 (retinol binding protein 3)
- RHO (rhodopsin)
- RXRA (retinoid X receptor alpha)
- SERPINA5 (serpin family A member 5)
